# LINC01735

Organism: Homo sapiens
Source: Enrichr library lncHUB lncRNA Co-Expression
Set type: genes whose expression correlates most with the named gene across public RNA-seq samples
Resource: https://amp.pharm.mssm.edu/lnchub/

Genes (100):
- AMPD2 (adenosine monophosphate deaminase 2)
- ANKRD60 (ankyrin repeat domain 60)
- APLP1 (amyloid beta precursor like protein 1)
- ATP1A3 (ATPase Na+/K+ transporting subunit alpha 3)
- BEGAIN (brain enriched guanylate kinase associated)
- BEX1 (brain expressed X-linked 1)
- BSCL2 (BSCL2 lipid droplet biogenesis associated, seipin)
- CAMK2B (calcium/calmodulin dependent protein kinase II beta)
- CAMK4 (calcium/calmodulin dependent protein kinase IV)
- CCDC184 (coiled-coil domain containing 184)
- CDH18 (cadherin 18)
- CDK5R2 (cyclin dependent kinase 5 regulatory subunit 2)
- CELF3 (CUGBP Elav-like family member 3)
- CELF4 (CUGBP Elav-like family member 4)
- CFAP20 (cilia and flagella associated protein 20)
- CFAP61 (cilia and flagella associated protein 61)
- CHGA (chromogranin A)
- CHGB (chromogranin B)
- CHRNA3 (cholinergic receptor nicotinic alpha 3 subunit)
- CHRNB2 (cholinergic receptor nicotinic beta 2 subunit)
- CHRNB4 (cholinergic receptor nicotinic beta 4 subunit)
- CPLX2 (complexin 2)
- CTXN2 (cortexin 2)
- CYB561 (cytochrome b561)
- DBH (dopamine beta-hydroxylase)
- DDC (dopa decarboxylase)
- DGKK (diacylglycerol kinase kappa)
- DISP2 (dispatched RND transporter family member 2)
- DLK1 (delta like non-canonical Notch ligand 1)
- DRD2 (dopamine receptor D2)
- DUSP26 (dual specificity phosphatase 26)
- ECEL1 (endothelin converting enzyme like 1)
- EGFLAM (EGF like, fibronectin type III and laminin G domains)
- FAM163A (family with sequence similarity 163 member A)
- FAM163B (family with sequence similarity 163 member B)
- GCH1 (GTP cyclohydrolase 1)
- GNG4 (G protein subunit gamma 4)
- GPR139 (G protein-coupled receptor 139)
- HAND1 (heart and neural crest derivatives expressed 1)
- HAND2 (heart and neural crest derivatives expressed 2)
- HNRNPUL2-BSCL2 (HNRNPUL2-BSCL2 readthrough (NMD candidate))
- HTATSF1 (HIV-1 Tat specific factor 1)
- INA (internexin neuronal intermediate filament protein alpha)
- INSM2 (INSM transcriptional repressor 2)
- INSRR (insulin receptor related receptor)
- ISL1 (ISL LIM homeobox 1)
- KCNG4 (potassium voltage-gated channel modifier subfamily G member 4)
- KCNH2 (potassium voltage-gated channel subfamily H member 2)
- KCNK9 (potassium two pore domain channel subfamily K member 9)
- KRT222 (keratin 222)
- L1CAM (L1 cell adhesion molecule)
- MAB21L1 (mab-21 like 1)
- MARCHF11 (membrane associated ring-CH-type finger 11)
- MARCHF4 (membrane associated ring-CH-type finger 4)
- MRAP2 (melanocortin 2 receptor accessory protein 2)
- NAP1L5 (nucleosome assembly protein 1 like 5)
- NEUROD4 (neuronal differentiation 4)
- NSMCE3 (NSE3 component of SMC5/6 complex)
- PAK3 (p21 (RAC1) activated kinase 3)
- PDZD8 (PDZ domain containing 8)
- PHOX2A (paired like homeobox 2A)
- PHOX2B (paired like homeobox 2B)
- PLCD4 (phospholipase C delta 4)
- PLCXD3 (phosphatidylinositol specific phospholipase C X domain containing 3)
- PPP2R5B (protein phosphatase 2 regulatory subunit B'beta)
- PRCD (photoreceptor disc component)
- PRLHR (prolactin releasing hormone receptor)
- PTPRN (protein tyrosine phosphatase receptor type N)
- RAB3C (RAB3C, member RAS oncogene family)
- RALYL (RALY RNA binding protein like)
- RD3 (RD3 regulator of GUCY2D)
- RGS4 (regulator of G protein signaling 4)
- RIMBP2 (RIMS binding protein 2)
- RIPPLY2 (ripply transcriptional repressor 2)
- RTL1 (retrotransposon Gag like 1)
- RUNDC3A (RUN domain containing 3A)
- SCG2 (secretogranin II)
- SCG5 (secretogranin V)
- SEZ6L2 (seizure related 6 homolog like 2)
- SHF (Src homology 2 domain containing F)
- SLC18A1 (solute carrier family 18 member A1)
- SLC18A2 (solute carrier family 18 member A2)
- SLC24A2 (solute carrier family 24 member 2)
- SLC35D3 (solute carrier family 35 member D3)
- SLC6A2 (solute carrier family 6 member 2)
- SOBP (sine oculis binding protein homolog)
- ST8SIA3 (ST8 alpha-N-acetyl-neuraminide alpha-2,8-sialyltransferase 3)
- STMN2 (stathmin 2)
- SYP (synaptophysin)
- SYT2 (synaptotagmin 2)
- SYT4 (synaptotagmin 4)
- SYT5 (synaptotagmin 5)
- TAGLN3 (transgelin 3)
- TBX20 (T-box transcription factor 20)
- TCEAL7 (transcription elongation factor A like 7)
- TH (tyrosine hydroxylase)
- TMEM179 (transmembrane protein 179)
- TMOD1 (tropomodulin 1)
- TPBGL (trophoblast glycoprotein like)
- TSTD2 (thiosulfate sulfurtransferase like domain containing 2)
